Disease: osteogenesis imperfecta type 17
Species: Drosophila melanogaster
Database: Alliance of Genome Resources disease annotations
Description: An osteogenesis imperfecta that has material basis in mutation in the SPARC gene on chromosome 5q33.
Identifier: DOID:0110338
Synonyms: OI17; osteogenesis imperfecta type XVII; SPARC-related condition
Parent terms: is a autosomal recessive disease; is a osteogenesis imperfecta
Evidence codes: IEA electronic annotation

Associated genes (1):
- SPARC (Secreted protein, acidic, cysteine-rich): implicated via orthology, IEA based on SPARC (Hsa)
